Organism: Homo sapiens
Source: Probes & Drugs

Targets (15):
- ALDH1A1 (aldehyde dehydrogenase 1 family member A1): biochemical pActivity 6.6
- DNMT1 (DNA methyltransferase 1): biochemical pActivity 5.02
- ATG4B (autophagy related 4B cysteine peptidase): biochemical pActivity 4.83
- TGR: biochemical pActivity 5.1
- KMT2A (lysine methyltransferase 2A): biochemical pActivity 4.5
- FFP: biochemical pActivity 4.5
- HKDC1 (hexokinase domain containing 1): biochemical pActivity 4.97
- BLM (BLM RecQ like helicase): biochemical pActivity 4.5
- MAPT (microtubule associated protein tau): biochemical pActivity 4.85
- PLA2G1B (phospholipase A2 group IB): biochemical pActivity 4.85
- HPGD (15-hydroxyprostaglandin dehydrogenase): biochemical pActivity 5.0
- POLB (DNA polymerase beta): biochemical pActivity 4.7
- HTT (huntingtin): biochemical pActivity 4.95
- RECQL (RecQ like helicase): biochemical pActivity 4.45
- MEN1 (menin 1): biochemical pActivity 4.5

Compound: PD227208
